# glycerophosphoinositol glycerophosphodiesterase activity

Organism: Canis lupus familiaris
Source: Gene Ontology annotations
Aspect: molecular function
Evidence codes: IEA electronic annotation

Catalysis of the reaction: 1-(sn-glycero-3-phospho)-1D-myo-inositol + H2O = sn-glycerol 3-phosphate + myo-inositol + H+.

Genes annotated directly (1):
- GDE1 (glycerophosphodiester phosphodiesterase 1): enables, IEA

Identifier: GO:0047395
Parent terms: is a phosphoric diester hydrolase activity
